Cell type: Delta cell, Pancreas
Species: Mus musculus
Database: CellMarker 2.0
Cell Ontology: CL:0000173
Papers: Ductal Ngn3-expressing progenitors contribute to adult β cell neogenesis in the pancreas. Cell stem cell 2021 (PMID 34478642) | Single-Cell Transcriptomics Reveals a Conserved Metaplasia Program in Pancreatic Injury. Gastroenterology 2021 (PMID 34695382)
Tissue: Pancreas
Condition: normal

Marker genes (3):
- Rbp4 (retinol binding protein 4, plasma): experiment (PMID 34478642)
- γActin: experiment (PMID 34695382)
- Sst (somatostatin): experiment (PMID 34478642, 34695382)
